# pnt (pointed)

Organism: Drosophila melanogaster
Source: TFLink, small-scale evidence

Targets (9):
- caup (caupolican): experimental interaction detection [REDfly]; PMID 20965965, 17329358
- pros (prospero): electrophoretic mobility shift assay [REDfly]; PMID 20965965, 11051550
- ato (atonal): electrophoretic mobility shift assay [REDfly]; PMID 20965965, 15525530
- hh (hedgehog): electrophoretic mobility shift assay [REDfly]; PMID 16207753, 20965965
- lbe (ladybird early): genetic interference [REDfly]; PMID 20965965, 20463031; genetic interference [REDfly]; PMID 20965965, 20463031
- aop (anterior open): electrophoretic mobility shift assay [REDfly]; PMID 20965965, 11937027
- ara (araucan): experimental interaction detection [REDfly]; PMID 20965965, 17329358
- dap (dacapo): electrophoretic mobility shift assay [REDfly]; PMID 20965965, 17296729; electrophoretic mobility shift assay [REDfly]; PMID 20965965, 17296729
- sv (shaven): electrophoretic mobility shift assay [REDfly]; PMID 20965965, 11051549; electrophoretic mobility shift assay [REDfly]; PMID 20965965, 11051549
